# L3MBTL1 (L3MBTL histone methyl-lysine binding protein 1)

Organism: Homo sapiens
Source: ChEA3 tissue library, lung
Content: genes co-expressed with the factor in samples of this tissue

Co-expressed genes (300):
XRCC2, ACTR3B, RRP7BP, MORN1, RP11-504P24.3, LINC00680, DNAH14, ARL10, ARMH4, ABCC11, ST7L, RP11-33B1.1, CROCCP2, AC005307.3, UGGT2, AC145212.1, NBPF1, DDX12P, RP3-449O17.1, WWOX, KHDC4, OR10AE3P, LRCH3, LTO1, CTB-60B18.22,
RP11-849H4.2, CALR3, SYCP2L, CMSS1, RP11-49P4.7, PIGL, H3C10, H2BC15, TEKT4P2, AFG2A, WDR70, DNAAF19, RP11-474G23.1, KIF4B, H2BC7, RPS6KB2, RTEL1, H2AC11, OR8B9P, POLR1HASP, HAPLN2, RBM28, PITX3, CTD-2139B15.1, H2BC13,
PTCD3, NLRP14, MSH5, PAX3, H3C8, ULK4, RP11-109L13.5, MAGOHB, AGBL3, DAP3, BOLA2P1, CHMP1B2P, RBM15, CCDC142, SLC2A11, RP11-475E11.9, RBM39, C21orf58, LUC7L2, CCDC148, NCOR1, TCHH, PMS2P4, NUP43, APLF,
IFT80, DBF4B, UNCX, KCNK15, ADGRF3, RP11-96L14.8, AC006538.4, ZNF594, AF131216.1, AURKB, RBM19, NOTCH2NLA, ZNF529, RP11-308D16.2, KCTD13, DAMA-236L13.20, CT62, RP5-862P8.3, RP11-196G11.1, ZNRF2P3, IGF2BP3, H2BC4, TEX9, TPTEP1, METTL2B,
THADA, CCDC150, CEP43, CYP2E1, ALG11, VSIG8, C12orf60, CTB-14A14.2, NAPG, ANKLE1, EXOSC3, CLEC16A, H4C8, MATN1, AC006486.9, RP5-1063M23.3, RP11-726G1.1, H2AC10P, CRYBB2P1, RCC1, NOM1, TBC1D32, GJB7, KLF2P3, RP11-381O7.3,
FAM120C, FAM117A, RP11-1021N1.1, CCDC140, CDCA3, RP11-554D14.2, FERRY3, PMS2P1, MTO1, ARHGEF39, ZC3H6, GTF2IP20, C2CD3, HELB, C12orf76, TTC34, CCDC30, VAX2, TROAP, SLC38A6, ATXN7L2, FBXO47, DMD, GPHN, PUS1,
ANKRD18DP, DRC8, HCG4P5, MECR, SEPTIN7P2, TBCK, IGFL4, FIGNL2, H2AC3P, SLC60A2, NOS2P1, DEPDC5, NOL9, EMG1, PIBF1, ARHGEF9, TRMT11, H4C16, GBX2, CAPS2, PGBD2, SZT2, AC018712.2, GUSBP1, CEP295,
ZNF670-ZNF695, TTC21B, SMYD4, LRIG2, CYP46A1, CROCCP3, KATNAL2, GRM5, MTRFR, VPS13B, GTPBP10, AC004987.10, HJURP, NFATC2IP, RNFT2, ZNF519, DHX37, CCDC18, FAM227A, ZNF789, TRAPPC3L, MED9, DLGAP2, DYNAP, DPY19L2P2,
AC141586.5, EFCAB6, HOXD11, ACAD9, NEU3, CYB5R4, KIAA2012, RGSL1, RP11-646I6.3, OR7E94P, LRPPRC, SPATA6L, SLC71A3P, ACSM2A, ZNF786, H2AC6, CHEK2, ZYG11A, FBXO15, CCR10, TPCN2, GSTM2, ITFG2, TMEM217, SFXN5,
SRD5A1, ERVW-1, BRME1, TUBB8, MAP3K14, TAF13, FAHD2A, USP37, KCNB1, PMS2, ACOT11, CLHC1, EP400P1, ZNF767P, CFAP69, L2HGDH, LMLN, BEST3, CCDC169, INTU, AP002962.1, FAM227B, HTN3, SRBD1, RP1-169K13.3,
CECR7, ZNF37BP, HEMK2, AGO3, SLC22A25, NXNL2, C2orf92, CCDC66, DIS3L2, TPH2, RP11-111M22.2, SCAND2P, PHF20, ABRAXAS1, TTC7B, STK3, ZNF346, USP6NL, RP11-9J18.1, SLC35E3, PAAF1, SULT1C5P, CHTF18, CCSER1, AC024560.3,
SSBP2, CRH, ANKRD20A3P, KHDC1, ATG7, CCDC122, SPC25, ADARB2, RPAP2, EPPIN, FGGY, GARNL3, MYLK3, UTS2B, EFCAB3, RILPL1, FAM228B, C2orf81, ZSCAN30, CEP128, NABP1, WDPCP, ZC3H11D, H2BC26, ZNF785
